regulation of glycogen (starch) synthase activity (GO:2000465)
Homo sapiens, miEAA, GO Annotations indirect mature

microRNAs (10):
hsa-miR-6795-3p, hsa-miR-548n, hsa-miR-548t-5p, hsa-miR-548az-5p, hsa-miR-520f-5p, hsa-miR-6887-3p, hsa-miR-6826-3p, hsa-miR-6777-3p, hsa-miR-4436b-5p, hsa-miR-6509-3p
